SAPHO syndrome
Homo sapiens, Rat Genome Database disease ontology annotations

A syndrome characterized by synovitis, acne, pustulosis, hyperostosis and osteitis.

Identifier: DOID:13677
Synonyms: acquired hyperostosis syndrome; Acquired Hyperostosis Syndromes; SAPHO syndromes; synovitis, acne, pustlosis, hyperostosis, and osteomyelitis; synovitis, acne, pustulosis palmaris, hyperostosis, osteomyelitis syndrome
Parent terms: is a syndrome; is a osteochondrodysplasia
Evidence codes: EXP inferred from experiment

Genes annotated directly (5):
- TNF (tumor necrosis factor): EXP from CTD PMID:27108452
- PSTPIP2 (proline-serine-threonine phosphatase interacting protein 2): EXP from CTD PMID:27106250
- MDM2 (MDM2 proto-oncogene): EXP from CTD PMID:19779722
- CDKAL1 (CDKAL1 threonylcarbamoyladenosine tRNA methylthiotransferase): EXP from CTD PMID:27936930
- TP53 (tumor protein p53): EXP from CTD PMID:19779722
